Organism: Homo sapiens
Source: SynGO

Annotated genes (7):
- MDGA1 (MAM domain containing glycosylphosphatidylinositol anchor 1): PMID 28641112 (cultneuron, nonneuron, confocal, patchclamp, overexpression)
- TAOK2 (TAO kinase 2): PMID 17988630 (cultneuron, nonneuron, confocal, wb, overexpression)
- MAPK14 (mitogen-activated protein kinase 14): PMID 17988630 (cultneuron, nonneuron, confocal, wb, overexpression, antagonist, antibody)
- MAGI2 (membrane associated guanylate kinase, WW and PDZ domain containing 2): PMID 23751499 (cultneuron, confocal, rnai, antibody)
- MDGA2 (MAM domain containing glycosylphosphatidylinositol anchor 2): PMID 27608760 (intacttissue, cultneuron, nonneuron, confocal, patchclamp, knockout, overexpression)
- PCDH8 (protocadherin 8): PMID 17988630 (cultneuron, nonneuron, confocal, generic, knockout, overexpression)
- LRFN3 (leucine rich repeat and fibronectin type III domain containing 3): PMID 27480238 (cultneuron, nonneuron, confocal, patchclamp, ip, knockout, overexpression)

Synaptic term: regulation of synaptic membrane adhesion
GO term: GO:0099179
